regulation of stem cell differentiation (GO:2000736)
Drosophila melanogaster, FlyEnrichr library GO Biological Process 2018

Set type: genes annotated to a Gene Ontology biological process

Genes (22):
aos APC10 Arf1 asrij bab2 bru1 Cenp-C Cka enok goe Kdm5 mid Nedd8 nito Pdcd4 SMC2 Stat92E Taf8 Tctp tum vers vn
